1-acylglycerophosphoethanolamine O-acyltransferase activity
Gallus gallus, Gene Ontology annotations

Catalysis of the reaction: a 1-acyl-sn-glycero-3-phosphoethanolamine + an acyl-CoA = a 1,2-diacyl-sn-glycero-3-phosphoethanolamine + CoA.

Identifier: GO:0106262
Parent terms: is a acyltransferase activity, transferring groups other than amino-acyl groups
Aspect: molecular function
Evidence codes: IEA electronic annotation; ISS sequence or structural similarity

Genes annotated directly (2):
- LPCAT3 (lysophosphatidylcholine acyltransferase 3): enables, IEA
- MBOAT2 (membrane bound O-acyltransferase domain containing 2): enables, ISS; IEA
